SEPT3
Homo sapiens, Enrichr library BioPlex 2017

Set type: proteins that physically interact with the named protein or belong to its complex
Resource: http://bioplex.hms.harvard.edu/

Genes (21):
- SEPTIN1 (septin 1)
- WDTC1 (WD and tetratricopeptide repeats 1)
- MRPL12 (mitochondrial ribosomal protein L12)
- CBR4 (carbonyl reductase 4)
- SEPTIN5 (septin 5)
- CDC42EP4 (CDC42 effector protein 4)
- SEPTIN9 (septin 9)
- SEPTIN14 (septin 14)
- DNAAF2 (dynein axonemal assembly factor 2)
- SEPTIN2 (septin 2)
- SEPTIN6 (septin 6)
- SEPTIN4 (septin 4)
- SEPTIN7 (septin 7)
- PCMTD2 (protein-L-isoaspartate (D-aspartate) O-methyltransferase domain containing 2)
- HSD17B8 (hydroxysteroid 17-beta dehydrogenase 8)
- SEPTIN11 (septin 11)
- PCMTD1 (protein-L-isoaspartate (D-aspartate) O-methyltransferase domain containing 1)
- SEPTIN12 (septin 12)
- SEPTIN10 (septin 10)
- SEPTIN8 (septin 8)
- BTBD9 (BTB domain containing 9)
